Organism: Homo sapiens
Source: miEAA, miRPathDB Reactome mature

microRNAs (29):
hsa-let-7a-5p, hsa-let-7b-5p, hsa-miR-103a-3p, hsa-miR-107, hsa-miR-130a-3p, hsa-miR-130b-3p, hsa-miR-138-5p, hsa-miR-148a-3p, hsa-miR-152-3p, hsa-miR-15a-5p, hsa-miR-15b-5p, hsa-miR-16-5p, hsa-miR-195-5p, hsa-miR-301a-3p, hsa-miR-301b-3p, hsa-miR-31-3p, hsa-miR-324-5p, hsa-miR-325, hsa-miR-3666, hsa-miR-382-3p, hsa-miR-4295, hsa-miR-454-3p, hsa-miR-497-5p, hsa-miR-628-3p, hsa-miR-652-3p,
hsa-miR-6750-5p, hsa-miR-6822-5p, hsa-miR-6828-3p, hsa-miR-744-5p

microRNA set: MicroRNA (miRNA) biogenesis
